Organism: Homo sapiens
Source: Enrichr library HMDB Metabolites
Set type: enzymes and proteins linked to a metabolite
Resource: http://www.hmdb.ca/downloads

Genes (18):
- UGT1A8 (UDP glucuronosyltransferase family 1 member A8)
- UGT1A4 (UDP glucuronosyltransferase family 1 member A4)
- UGT2A3 (UDP glucuronosyltransferase family 2 member A3)
- UGT2A1 (UDP glucuronosyltransferase family 2 member A1 complex locus)
- UGT2B11 (UDP glucuronosyltransferase family 2 member B11)
- UGT2B10 (UDP glucuronosyltransferase family 2 member B10)
- UGT2B17 (UDP glucuronosyltransferase family 2 member B17)
- UGT2B4 (UDP glucuronosyltransferase family 2 member B4)
- UGT1A3 (UDP glucuronosyltransferase family 1 member A3)
- UGT1A10 (UDP glucuronosyltransferase family 1 member A10)
- UGT1A1 (UDP glucuronosyltransferase family 1 member A1)
- UGT1A6 (UDP glucuronosyltransferase family 1 member A6)
- UGT2B28 (UDP glucuronosyltransferase family 2 member B28)
- UGT1A9 (UDP glucuronosyltransferase family 1 member A9)
- UGT1A5 (UDP glucuronosyltransferase family 1 member A5)
- GUSB (glucuronidase beta)
- UGT1A7 (UDP glucuronosyltransferase family 1 member A7)
- UGT2B15 (UDP glucuronosyltransferase family 2 member B15)

Gene list: 3-Methoxy-4-hydroxyphenylglycol glucuronide (HMDB00496)
